Organism: Homo sapiens
Source: Rat Genome Database disease ontology annotations
Evidence codes: EXP inferred from experiment; IAGP association of genotype and phenotype; ISS sequence or structural similarity

Genes annotated directly (4):
- PLEC (plectin): EXP from CTD; IAGP from ClinVar; IAGP from ClinVar PMID:25741868; 1 more
- ITGA6 (integrin subunit alpha 6): EXP from CTD; IAGP from ClinVar; IAGP from OMIM; 2 more
- ITGB4 (integrin subunit beta 4): EXP from CTD PMID:18348258; IAGP from ClinVar; IAGP from OMIM; 7 more
- MYO6 (myosin VI): IAGP from ClinVar PMID:12687499

Disease: junctional epidermolysis bullosa with pyloric atresia
A junctional epidermolysis bullosa characterized by generalized blistering at birth with congenital atresia of the pylorus and rarely of other portions of the gastrointestinal tract and that has material basis in mutations in the ITGB4 or ITGA6 genes.
Identifier: DOID:0060733
Synonyms: aplasia cutis congenita with gastrointestinal atresia; Carmi syndrome; EB-PA; EB-PA-ACC; epidermolysis bullosa junctionalis with pyloric atresia; epidermolysis bullosa with pyloric atresia
Parent terms: is a autosomal recessive disease; is a ectodermal dysplasia; is a junctional epidermolysis bullosa
